MECOM (MDS1 and EVI1 complex locus)
Homo sapiens, DoRothEA, low-confidence levels D and E

Confidence scale: A (highest, curated) to E (lowest, predicted from motifs or co-expression)

Confidence E, positive mode of regulation (932):
GALNT2, DST, GLB1L3, NEU4, ACER2, TRPM7, MAD1L1, TACR1, SNX17, PCDHB14, SUN3, CARD8, FRYL, TRAPPC2L, CP, RALGAPB, APOH, TCF4, KIAA0753, TSPAN6, EXOC7, CAV2, GIMAP7, TMEM54, KCTD12,
RPIA, TLL1, MAPKAP1, OPRM1, ATP6V1E1, ITPRID2, RAPGEF5, FYB1, VEGFC, LTV1, GALNT5, NOVA2, KLF5, SH2D3C, NXF2, CADPS2, ANKRD36B, FRK, PITPNC1, ANKRD55, LSR, SLC1A1, PTPRK, KLHL23, TBC1D1,
PKD2, CPLX1, CDH26, TLR4, GADD45A, HOPX, HYDIN, OR9Q2, MYH9, ERLIN1, CPNE8, BRI3BP, MAOB, SPINK4, CSPP1, ST6GALNAC3, MAPK15, TNS1, PRRX1, RHOG, CDYL2, ARFGEF3, PLGRKT, TEK, MYO1B,
SCARF1, FLT1, CLEC2B, KIAA1328, CDK13, KITLG, ANO2, MMRN2, EIF2S3, SLC17A4, G3BP2, TXK, CACHD1, RFFL, LRRC27, GJB1, ARFGEF1, NUMB, HIC1, LRRC47, TNRC6B, VTA1, ECT2, SMAD1, WWTR1,
CD46, WTAP, ZEB1, LY6K, ESAM, ITM2B, VPS29, TRAPPC6B, DGKB, INKA2, NDNF, EIF3E, DDX28, SMCO3, DLGAP1, HID1, TNFRSF17, TSSK2, GCSAM, SPARC, PPP1R9A, NPNT, BCAR3, TPD52L1, UBA5,
PDCD4, ATXN2, PCNA, PSAPL1, SOX6, VGLL4, NCOA7, PLEKHA7, HACE1, TMCC3, KCNQ3, PODN, SYPL2, PTN, NIN, GLI3, SATB2, EFNB1, ARL6IP1, CCDC22, SULT1C4, TCP11X2, SDHAF4, CFI, GBP3,
GIMAP5, ABCB1, PABPC4L, SERF1B, OR5L1, TMEM255B, TMC7, SEMA4G, EHD4, ABI3BP, RNF144B, TNFRSF10B, EMCN, ADGRG1, CEP290, STEAP3, S100A14, SLFN13, TCTN2, TM4SF1, UBA1, LPAR6, NADK2, CASP4, RPL10,
LRIG2, NOTCH4, CHN2, GCNT2, FAT4, LRRC8C, CNRIP1, TRNAU1AP, ST8SIA4, SIDT1, OR52E4, ESR1, F2RL3, CAVIN2, FAM194C, NUP210L, LGR6, WNT2B, ARHGAP18, HOXC12, S1PR1, WASF3, ACIN1, TRAPPC3L, CLDN23,
CCDC62, CHST9, SEC14L1, SEMA3F, FOLH1, DZIP3, SHTN1, PECAM1, PTPN7, RNF182, MORC4, SP8, CDC42BPA, UBR1, S100A16, ZZEF1, STX19, MTMR4, ZNF107, PI4K2B, IFNE, DLL4, SIPA1L2, TNFRSF1B, PRR29,
ENTPD3, GPR141, VNN2, AASDH, PLCG2, TMEM14C, EFNB2, RPP21, GDF9, PIK3C2B, UBL5, ARHGEF15, GIMAP2, BCL2L1, ERMP1, UTP25, CASP10, RBMS2, RNF145, DENND3, RC3H2, XAGE3, KCNS3, TNFRSF11B, PPP1R8,
ZNF717, THPO, FLRT1, ERAP1, CARD16, NOD1, FNBP1L, IFT88, SPANXN2, PPP1R12B, CTTNBP2NL, TINAG, OR10R2, PPIL1, SPEF2, ZNF235, NYAP1, SPTLC2, ANKEF1, FCAMR, DCBLD1, TMEM87B, KIFC1, TAFA1, MGAT4A,
FGD5, JOSD2, PCDH15, KALRN, NCBP3, USP47, ATP6V1G2, MAP3K19, SEMA3G, ACSL5, IL16, BCL6B, SMAGP, DNAH6, ITGA1, OPALIN, INPP5D, SHROOM4, TRIM55, FLT4, TMEM44, ST3GAL4, BTG3, NBPF9, SHE,
FIRRM, OASL, RAP2A, TMEM132D, ERAP2, ENPP1, DACH1, CABLES1, ETFA, SLC39A8, SLC35F2, RNF19A, ATP1A1, LIMCH1, ASB9, PRSS16, BZW2, ITGA6, FXYD5, TNRC6C, PPP1R3F, APOL1, RAMP2, LRRC32, TTYH1,
AP1M1, ARHGAP23, DHX30, PRKCH, MRC2, PKP4, RMI1, ADAMTS7, TMEM98, ACACA, ACP3, PHF19, CD2AP, KCNJ15, HDX, EIF2AK2, ECSCR, ANGPT2, PLP1, NHSL3, SEL1L3, FRMPD1, EFNA1, CDKL4, CCNL1,
LRRC66, P2RY1, EDNRA, ASCL3, ADSL, TMEM273, OR1N2, TJP1, MACF1, MLH1, ICAM2, SYNE1, GALNT3, IGDCC3, LRATD2, DPY19L1, LEF1, MEF2C, NSUN5, KANSL1, SLC7A2, CCDC91, PXK, FEZ1, LRCH1,
MYO19, LGALS8, DPP8, IL11RA, MCTP1, SSTR1, LRRC30, PLBD2, CALCRL, MANSC1, C6orf141, MAP3K4, TMCO5A, IFNAR1, RIMKLB, FH, ZNF607, GIMAP4, BMX, DSP, SEPTIN4, RHPN2, SNRK, ADH1C, VWA2,
OSBPL3, NEDD9, ENPP2, ARHGEF28, TNFRSF10C, NXF2B, NEDD4L, ATP8B1, BICDL1, TBC1D22B, ICA1, LHX6, MET, TTLL7, CCDC178, GALNT7, MYLK3, PDE4D, DAO, IRAG2, OR13C4, SNRPN, HEY1, CIAO2A, ANKRD28,
LRRTM4, CAB39, SHANK3, CRCP, LCN9, RIPOR2, EXT2, HTATIP2, LBR, ARL15, ADGB, CD93, PRKAB1, RHOJ, CNOT7, MIER3, MYO1H, CRIPTO, OR4S2, PHIP, FBXO48, BAIAP2L1, PRUNE2, SCARB1, HLA-F,
CCNJL, ZDHHC18, BCAT1, CNTRL, PAPSS2, GAREM1, GTF2IRD2B, FETUB, RNF220, PLOD2, PAG1, PHF2, TASOR, SPECC1, MFAP3, ARMC8, MED24, CDHR3, SLC38A2, CCRL2, PTPN2, RAB15, CLASP1, CYSLTR2, DEFB114,
SERINC2, IL33, EAPP, ZNF366, IGSF3, SCYL3, CYRIA, GPR160, ARHGEF10L, IFIH1, CYP11B1, ALAS2, AFG1L, CDC27, SH3YL1, CLEC14A, SKA1, LIMS1, SNAI2, NRN1, CEMIP2, OR14I1, DEFB121, KLHL5, COL21A1,
ASB14, MRTFB, SPRED2, KCNE3, OR51B4, HTR4, BRD4, HRH2, LDB2, VHLL, C20orf204, NRP1, RASAL2, CEP68, SP140L, RAB3C, EGLN1, NTN4, SIAE, MS4A14, STARD6, GJA5, SULF2, CDA, STON1,
FRMD4B, IL15RA, AKAP1, CYYR1, TMEM243, CYP11B2, PTPMT1, KIAA0825, AATF, IGFBP3, TNFRSF10A, SLIT2, OR52N2, GCNT1, PTPRB, SEPHS1, FILIP1, ARHGAP17, TMTC2, PEX19, NFKBIL1, C2CD2, SH3TC1, DYNC2I1, CENPF,
MUC7, CAPS2, MCF2L, ADCY4, CPNE2, PATE4, MAGI1, NUCB2, MGLL, DGKH, TSPAN12, CDH5, CPD, MALL, GABRG2, ASB5, DOCK4, PPARG, HEPACAM2, MCM2, GPHRA, SH3RF2, NOSTRIN, PKIG, PLSCR4,
AP1G2, TRIM33, ADAD2, DIP2C-AS1, NTNG1, ERVW-1, SAMHD1, XPNPEP1, TOP3B, CLEC1A, TAAR2, MYH13, B3GNT2, SLC4A7, CDCA2, C7, LIMA1, ARL5A, SAMD12, PALMD, DIAPH3, BAALC, STON2, SMAD9, B3GNT5,
NRARP, ORC3, PCDHB9, ADGRF3, PKP1, HLX, KLF3, CD274, ANKHD1, OR4D2, MTCH2, EYA2, ERGIC1, PPIC, ADGRL2, ZNF385D, LY75, PRPF38B, PDE8A, GIPC2, LYPD1, VPS8, DEUP1, CTNNBL1, MAGEB1,
MCU, CERS3, VPS35, PLCB4, FBXO40, TAS2R1, NRL, KIFAP3, RIPK3, CLDN5, GRIK5, IFI27, HNRNPL, ZNF626, ANKS6, IQSEC3, HIP1R, APOBEC3G, CDC42EP3, MIR9-1HG, MYO5C, ZNF557, THOC2, CHRNA9, CACNA2D3,
ENOX1, RMP64, CLRN1, VDAC1, EMSY, OR1M1, KANSL3, AGPAT5, RASEF, GRAMD1C, SEC16B, C9orf40, NCAPD3, MYO9A, NAXD, AOAH, NCF2, BTBD3, FAM124B, TAS2R14, PTBP3, THSD7A, SLC68A1, SPATA6L, RHOBTB1,
FN1, GSTA4, ASRGL1, NCMAP, PHLPP2, ANKRD18A, TCIM, TMC1, KCNMB3, CLDN11, VPS26B, FAM171A1, CDK1, SH3BGRL2, RGPD1, RGS5, CMTM8, CEACAM20, FGF2, KCNG4, PREP, GFOD1, CRHR1, VSIG2, CD86,
HSPB3, PTPN3, NQO1, JCAD, ADAMTS3, SCGB2B2, CENPW, MAGEB18, MGST2, FAM228A, SLC7A10, ADGRF5, ITGB6, TFEC, ATP11B, RPAP2, OR13F1, SLC6A14, MTRF1, MIER1, TRPM6, PTX3, GFI1, HIVEP1, UBAP1,
DNAH2, ADAMTS14, WIZ, IL36RN, TNFAIP3, NUP43, ACE2, ARSG, ADAM18, KDM2B, IL32, SLC35G2, PTPA, PTMS, BCL2L13, RASGRF2, SCP2, IFNAR2, ODF2L, CD8A, MPZL2, MTUS1, APOLD1, DCAF8, COLQ,
TIPIN, CS, PCNX1, ARHGEF7, CHRNA3, SLC17A8, MYCT1, DRP2, TBC1D30, LMO2, ARSL, ELK3, DDHD1, KRTAP13-4, TSPAN7, FZD6, KRTAP10-11, HIKESHI, CGA, PKLR, BCAS3, ALPK1, USP35, SOX9, ABCG1,
EPS8, JAG1, POPDC2, PTPRC, TESC, PHOSPHO2, ASIC2, PODXL, ITPR3, FAM231A, RFWD3, AQP1, RIN3, BCL10, KCNJ2, FLI1, PPP4R4, CA8, CDC50B, CCL19, ASTN2, PRDM10, TC2N, TFPI, ARB2A,
NR5A2, WWP1, CYP27A1, CELF2, ABCD4, LRATD1, FKBP8, DNHD1, ARL14, NDUFS3, ZNF79, ARHGEF33, ROBO1, ZFP36L1, OR10A7, ETS1, NRG4, ITGB4, TINAGL1, DYRK1A, JAM2, EDN3, DEPP1, NBPF10, SCAMP5,
BMP5, SPRY1, CCDC88C, RPL6, CRACDL, OCIAD2, F11R, ABCA1, CORO2A, ILRUN, SELENOK, AGTPBP1, TRPM4, PTK2B, CACNA1D, CTSV, RALB, IRAK3, CLDN10, CCM2, VWF, SBNO1, KCNT1, FAAH, ABRACL,
IVNS1ABP, FAM135B, C3AR1, BCO2, PLVAP, TMEM164, DYM, GJA1, WIPI1, TRRAP, KLF14, OSBP2, PRTG, POLQ, SEPTIN11, PLEKHG1, LMTK2, FGL1, ERG, AHNAK2, RPSA, PLCXD3, CLVS2, TDRD1, ACACB,
PDIA5, MPZL3, FAM153B, FMOD, CNKSR2, LDAF1, EXOSC7, TSPAN13, VMA22, EPB41L4A, RALGAPA2, PDZRN3, CMIP, ST3GAL5, CPA2, SMC1B, HLA-DPA1, TMOD3, CMKLR2, CTNNAL1, AFDN, TIE1, LAMA5, CASP1, GGCT,
ZCCHC4, MVB12B, RBP7, ACKR2, UGT8, SH2B3, STARD13, NXF3, ABLIM1, FGF7, ZDHHC13, LNX1, DIPK2B, ADGRL4, PTH2R, LRIF1, PHLDB3, DOCK1, NOTCH1, RSPH1, SLC5A12, HMGCS2, ITIH2, NAV1, CPNE4,
WNT16, SLC35F3, CSMD3, SESN1, A2M, NIPBL, TSTD3P
